# PBX2 (PBX homeobox 2)

Organism: Homo sapiens
Source: ChEA3 tissue library, all tissues
Content: genes co-expressed with the factor in samples of this tissue

Co-expressed genes (300):
ACIN1, ATXN7L3, DCAF15, SRRM2, BAG6, NBEAL2, NADK, GRK2, PRRC2A, RNF44, ATXN2L, CSNK1G2, UPF1, ARAP1, ZDHHC18, SF1, ISY1-RAB43, VASP, GNAI2, STAT5B, HNRNPUL1, DNM2, SEPTIN9, ABCA7, XPO6,
DDX17, FMNL1, LDB1, KDM5C, FBRS, LRCH4, SMAP2, HIRA, WDTC1, CTDSP1, KHSRP, EHBP1L1, DENND4B, CPSF7, HNRNPL, PPP6R1, SH3BP1, LENG8, CSK, U2AF2, PLCG1, PPP1R9B, BAZ2A, ARHGEF1, STRN4,
STAT6, TYK2, GRK6, KHNYN, TGFB1, PACS1, CNOT3, ARRB2, HNRNPUL2, STK40, ERF, CARM1, MOGS, CCAR2, TRAPPC14, ABTB1, SUN2, SNRNP70, CMTR1, MINK1, RAB35, GATAD2A, GMIP, CLASRP, WAS,
PKN1, UBTF, HDAC7, SMARCD1, KLF13, PRR12, TMEM259, TAF15, MYO9B, ANAPC2, ARHGAP45, FBXL19, ILF3, ZNF865, POM121, MYO1F, MED25, CIC, PLCB2, INPPL1, SYNGAP1, R3HDM4, NOP9, FOXO4, REXO1,
IGF2R, SLC6A6, SP1, SH3BP5L, ELF4, ARAP3, LMNB1, GLYR1, ARHGEF2, ZNF592, ARHGAP30, EEF2, CABIN1, PPP1R18, CSF2RB, FUS, MCL1, TAOK2, ARHGAP27, CTDSP2, EFHD2, FAM53B, VSIR, ATG16L2, RP11-206L10.2,
GPSM3, AKT1, NOP53, TNFRSF10C, ADGRE5, NACC1, GANAB, NFAM1, KDM2A, RXRA, RARA, MAML1, KMT2B, PRKCSH, DDX39B, SUPT6H, GNB2, ARHGEF18, EML3, PTBP1, MAP3K3, ADAM8, FPR1, RNF166, USP19,
XAB2, CXCR1, UNC13D, FLOT2, CHST15, HNRNPA3, SBF1, FKBP8, PRKACA, PACSIN2, APH1A, P2RY13, ZNF710, RPL23AP42, HLA-B, GNB1, PXN, DHX34, ARHGAP4, CYTH1, SKI, PHC2, KDM3B, TRAPPC10, MLLT6,
GLT1D1, AKNA, NUP210, RAPGEF1, PPM1F, MBD6, CEACAM3, ZNF316, CORO1A, MMP25, LASP1, NCF1B, MARK2, ALOX5, CDC42SE1, SEC14L1, SBNO2, PREX1, SMG5, PIK3CD, ADAR, POLR2A, CXCR2, CSF3R, SZRD1,
USF2, BTBD2, LILRB3, TCF3, ZBTB12, TFE3, CRTC2, MTA1, SLC12A9, FAM157A, ENGASE, SYMPK, DIAPH1, TLN1, DYSF, RAVER1, SREBF2, PRMT2IP, RGS14, TRIM28, APOBR, TMC6, NEURL4, FRAT1, STXBP2,
TKT, EVI2B, KLF16, TMEM164, SIPA1, SF3A2, UBN1, PCBP1, MAZ, GAK, ULK1, LFNG, MAPKAPK2, INO80E, GSK3A, TRIM25, LRP10, OGFR, ATP2A3, PICALM, PRKCD, TCIRG1, KDM6B, SRCAP, HLA-C,
WDR82, CTDNEP1, CPSF1, SPI1, RASGRP2, FGR, CCDC88B, THEMIS2, ACTR2, ADGRG3, SF3A1, SIN3B, SART1, TREML2, PNPLA6, AKAP8L, CFP, DGKZ, AXIN1, DAZAP1, PPP1R12C, TEPSIN, COTL1, IL17RA, IQSEC1,
HDGF, INTS1, ZYX, PRPF19, SLC45A4, MKNK2, MSL1, ZC3H7B, SETD1A, UBP1, WIPF1, SHKBP1, NDOR1, SCAF1, RXRB, SLC39A7, ITGAX, RPS6KA1, YPEL3, RUSF1, FAM193B, DOK3, LILRA1, TRAF7, FRAT2
